Adavosertib
Homo sapiens, Probes & Drugs

Targets (40):
- ABL1 (ABL proto-oncogene 1, non-receptor tyrosine kinase): biochemical pActivity 6.5
- ADCK1 (aarF domain containing kinase 1): biochemical pActivity 5.72
- ADK (adenosine kinase): biochemical pActivity 7.89
- BCR (BCR activator of RhoGEF and GTPase): biochemical pActivity 5.72
- CDK16 (cyclin dependent kinase 16): biochemical pActivity 5.57
- CDK5 (cyclin dependent kinase 5): biochemical pActivity 6.2
- CLK4 (CDC like kinase 4): biochemical pActivity 6.0
- CRBN (cereblon): biochemical pActivity 7.76
- CSNK1A1 (casein kinase 1 alpha 1): biochemical pActivity 5.4
- CSNK2A2 (casein kinase 2 alpha 2): biochemical pActivity 6.38
- CYP2C19 (cytochrome P450 family 2 subfamily C member 19): biochemical pActivity 5.26
- CYP3A4 (cytochrome P450 family 3 subfamily A member 4): biochemical pActivity 4.72
- EPHB6 (EPH receptor B6): biochemical pActivity 6.47
- FYN (FYN proto-oncogene, Src family tyrosine kinase): biochemical pActivity 5.8
- GAK (cyclin G associated kinase): biochemical pActivity 6.38
- IKBKE (inhibitor of nuclear factor kappa B kinase subunit epsilon): biochemical pActivity 5.74
- JAK2 (Janus kinase 2): biochemical pActivity 6.43
- JAK3 (Janus kinase 3): biochemical pActivity 6.74
- LCK (LCK proto-oncogene, Src family tyrosine kinase): biochemical pActivity 6.4
- LRRK2 (leucine rich repeat kinase 2): biochemical pActivity 6.4
- MAP3K11 (mitogen-activated protein kinase kinase kinase 11): biochemical pActivity 5.69
- MAP3K4 (mitogen-activated protein kinase kinase kinase 4): biochemical pActivity 7.28
- MAP4K4 (mitogen-activated protein kinase kinase kinase kinase 4): biochemical pActivity 5.8
- MAP4K5 (mitogen-activated protein kinase kinase kinase kinase 5): biochemical pActivity 6.0
- NEK2 (NIMA related kinase 2): biochemical pActivity 6.1
- NEK3 (NIMA related kinase 3): biochemical pActivity 6.08
- PAK4 (p21 (RAC1) activated kinase 4): biochemical pActivity 5.6
- PKMYT1 (protein kinase, membrane associated tyrosine/threonine 1): biochemical pActivity 6.04; cellular pActivity 5.82
- PLK1 (polo like kinase 1): biochemical pActivity 6.95; cellular pActivity 6.91
- PRKCQ (protein kinase C theta): biochemical pActivity 6.1
- PRKD3 (protein kinase D3): biochemical pActivity 6.0
- PTK2 (protein tyrosine kinase 2): biochemical pActivity 5.3
- SYK (spleen associated tyrosine kinase): biochemical pActivity 6.7
- TAOK1 (TAO kinase 1): biochemical pActivity 6.0
- TBK1 (TANK binding kinase 1): biochemical pActivity 5.9
- TNK2 (tyrosine kinase non receptor 2): biochemical pActivity 6.3
- TYRO3 (TYRO3 protein tyrosine kinase): biochemical pActivity 5.7
- WEE1 (WEE1 G2 checkpoint kinase): inhibitor; biochemical pActivity 8.29; cellular pActivity 7.72; drug target
- WEE2 (WEE2 oocyte meiosis inhibiting kinase): biochemical pActivity 7.57; cellular pActivity 8.41
- WNK3 (WNK lysine deficient protein kinase 3): biochemical pActivity 5.64
